Gene set: Mid Erythroid (id:422)
Species: Homo sapiens
Database: Enrichr library HuBMAP ASCT plus B augmented w RNAseq Coexpression
Set type: marker genes of a cell type
Resource: https://hubmapconsortium.github.io/ccf-asct-reporter/

Genes (94):
- ACRBP (acrosin binding protein)
- ADGRG3 (adhesion G protein-coupled receptor G3)
- AHSP (alpha hemoglobin stabilizing protein)
- ALAS2 (5'-aminolevulinate synthase 2)
- ANK1 (ankyrin 1)
- AQP10 (aquaporin 10)
- BTK (Bruton tyrosine kinase)
- BTNL10P (butyrophilin like 10, pseudogene)
- C11orf21 (chromosome 11 open reading frame 21)
- CA1 (carbonic anhydrase 1)
- CD33 (CD33 molecule)
- CD46P1 (CD46 molecule pseudogene 1)
- CEBPE (CCAAT enhancer binding protein epsilon)
- CLC (Charcot-Leyden crystal galectin)
- CLEC1B (C-type lectin domain family 1 member B)
- CR1 (complement C3b/C4b receptor 1 (Knops blood group))
- CR1L (complement C3b/C4b receptor 1 like)
- DEFA1 (defensin alpha 1)
- DEFA1B (defensin alpha 1B)
- DEFA3 (defensin alpha 3)
- DEFA4 (defensin alpha 4)
- ELANE (elastase, neutrophil expressed)
- EPB41 (erythrocyte membrane protein band 4.1)
- EPB42 (erythrocyte membrane protein band 4.2)
- FAM117A (family with sequence similarity 117 member A)
- FBXO7 (F-box protein 7)
- FCGR3B (Fc gamma receptor IIIb)
- FERMT3 (FERM domain containing kindlin 3)
- GAB3 (GRB2 associated binding protein 3)
- GATA1 (GATA binding protein 1)
- GFI1B (growth factor independent 1B transcriptional repressor)
- GP9 (glycoprotein IX platelet)
- GRAP2 (GRB2 related adaptor protein 2)
- GYPA (glycophorin A (MNS blood group))
- GYPB (glycophorin B (MNS blood group))
- GYPE (glycophorin E (MNS blood group))
- HBA1 (hemoglobin subunit alpha 1)
- HBA2 (hemoglobin subunit alpha 2)
- HBB (hemoglobin subunit beta)
- HBBP1 (hemoglobin subunit beta pseudogene 1)
- HBD (hemoglobin subunit delta)
- HBG1 (hemoglobin subunit gamma 1)
- HBG2 (hemoglobin subunit gamma 2)
- HBM (hemoglobin subunit mu)
- HBQ1 (hemoglobin subunit theta 1)
- HBZ (hemoglobin subunit zeta)
- HEMGN (hemogen)
- ICAM4 (intercellular adhesion molecule 4 (Landsteiner-Wiener blood group))
- IFIT1B (interferon induced protein with tetratricopeptide repeats 1B)
- IKZF1 (IKAROS family zinc finger 1)
- ITGA2B (integrin subunit alpha 2b)
- KEL (Kell metallo-endopeptidase (Kell blood group))
- KLF1 (KLF transcription factor 1)
- LGALS12 (galectin 12)
- LILRP1 (leukocyte immunoglobulin-like receptor pseudogene 1)
- LY6G6F (lymphocyte antigen 6 family member G6F)
- LYL1 (LYL1 basic helix-loop-helix family member)
- MFSD2B (MFSD2 lysolipid transporter B, sphingolipid)
- MPO (myeloperoxidase)
- MPP1 (MAGUK p55 scaffold protein 1)
- MS4A3 (membrane spanning 4-domains A3)
- MYL4 (myosin light chain 4)
- NFE2 (nuclear factor, erythroid 2)
- OR2W3 (olfactory receptor family 2 subfamily W member 3)
- OR51AB1P (olfactory receptor family 51 subfamily AB member 1 pseudogene)
- P2RX1 (purinergic receptor P2X 1)
- PADI4 (peptidyl arginine deiminase 4)
- PAGE2B (PAGE family member 2B)
- PF4 (platelet factor 4)
- PIM1 (Pim-1 proto-oncogene, serine/threonine kinase)
- PPBP (pro-platelet basic protein)
- PRG2 (proteoglycan 2, pro eosinophil major basic protein)
- PRSS57 (serine protease 57)
- RASGRP4 (RAS guanyl releasing protein 4)
- RETN (resistin)
- RGS18 (regulator of G protein signaling 18)
- RHAG (Rh associated glycoprotein)
- RHCE (Rh blood group CcEe antigens)
- RHD (Rh blood group D antigen)
- RNASE2 (ribonuclease A family member 2)
- RNASE3 (ribonuclease A family member 3)
- SLC25A37 (solute carrier family 25 member 37)
- SLC4A1 (solute carrier family 4 member 1 (Diego blood group))
- SLFN14 (schlafen family member 14)
- SMIM1 (small integral membrane protein 1 (Vel blood group))
- SPN (sialophorin)
- SPTA1 (spectrin alpha, erythrocytic 1)
- TAL1 (TAL bHLH transcription factor 1, erythroid differentiation factor)
- TREML2 (triggering receptor expressed on myeloid cells like 2)
- TRIM10 (tripartite motif containing 10)
- TRIM58 (tripartite motif containing 58)
- TSPAN32 (tetraspanin 32)
- TSPO2 (translocator protein 2)
- TUBB1 (tubulin beta 1 class VI)
